Set: Dorsal part of the lateral geniculate complex
Species: Mus musculus
Database: Enrichr library Allen Brain Atlas
Set type: genes expressed above or below the brain average in a brain structure
Resource: http://www.brain-map.org/

Up-regulated or higher (301):
Usp36, Spice1, Kctd6, Plekhg1, Ctnnd1, Tlcd4, Tmem131, Sipa1l3, Qtrt1, Crlf1, Wdr36, Gale, Tdrd5, Chrnb2, Syce2, Crispld1, Psmc3, Rnf182, Pakap, Dlst, Btbd9, Avpi1, Mphosph10, KIAA2022, Extl3,
Rasl11a, Ppp2r5d, Tbc1d22a, Kcnj13, Clmn, Vps72, Adamts19, Kpna3, Iyd, Tab2, Rell1, Slc4a7, Mri1, Mrpl1, Rcsd1, Rab37, Galnt17, Syt9, Cd109, Ckap4, Tceal7, Rora, Tln2, Dsp, Ramp3,
Akap13, Cacnb2, Gpc1, Trhde, Shisa6, Gabra4, Rerg, Adamts15, Mrps34, P4htm, Nt5dc3, Myo1b, Slitrk6, Cpne4, Lpl, Apol6, Fyn, Egfl7, Cnksr3, Crybb3, Trps1, Unc5c, Hsd17b12, Tdo2, Rgs16,
Aldh6a1, Flnb, Ern2, Fem1c, C1ORF162, Mmgt1, Crim1, Hdac1, Gpr12, Zmat4, Clstn2, Epha7, Arhgef25, Septin10, Tnnt1, Arhgap39, Pir, Klhl18, Siral2, CYP2C9, Tafa4, Shisal1, Il17re, Tnfrsf25, Rabgap1l,
Tspan9, Nectin3, Dhx33, Sema5a, Sh3d19, Rnf43, Rgs8, Socs6, Megf9, Sec16a, Lat, Adarb2, Ptchd3, Lats2, Adarb1, Akap10, Borcs5, L1cam, C19ORF52, C9ORF142, St7, Pkp2, Agfg1, Lnx1, Nek1,
Rasgrp4, Mrps18c, Thnsl1, Cttn, Robo1, Or2ag1, Tmem38a, Il13ra2, Pabpc1, Zfp804a, Vangl1, Slc15a1, Pgm5, Serpinb2, Tardbp, Slco2a1, Irag1, Uqcrc2, Pdlim5, Tent4b, Crls1, Zfp277, Il1r1, Gbe1, Mpped2,
Ccdc134, Slc36a2, Orai2, Socs2, Kmt5a, Ccdc85a, Klhl22, Mylk3, Baz1b, Mgat4a, Adgra1, Or9q1, Fkrp, Lrtm2, Tcf7l2, Rev1, Prkcd, Ttf2, F2r, Kitl, Slc44a5, Tnfaip8l3, Abhd12b, Cdh24, Sash1,
Osbpl5, KIAA0247, Arpc5, Cyb5r4, Cacna1c, Ppfibp1, Pard3b, Gata3, LHFP, Gabra5, Vipr2, Cpsf6, Phyh, Arl1, Fen1, Ero1b, Inpp4b, Slc35e4, Cdkn1b, Secisbp2l, C3ORF14, Setd7, Capn10, Slc9a2, Grm1,
Ndc80, Sh3bp5, Or52b4, Sec11c, Ppard, Pnpla1, Tmem8b, Rp1l1, Krt27, Mindy3, Kbtbd2, Arhgef26, Tra2b, Fez2, Ptpn4, Eml3, Mmd2, Cops8, Arsb, Xylt2, Clvs2, Samd5, Nr4a3, Arl15, Arf4,
Tspan14, Rnft2, Lonp1, Laptm4a, Camk1d, St3gal4, Chst2, Usp26, Plk5, Ptpn3, Surf6, Gpa33, Ap3d1, Ak4, Zfp507, Grin2d, Heg1, Cog4, Fam163a, Lrrn2, Dcakd, Ntng1, Bok, Sema6a, Fgfr1op2,
Kcnc2, Chml, Dync2i1, Kctd21, Rbm27, Nup35, ZNF189, Raver2, Mrps9, Krt18, Cel, Fmn1, Tab1, Gjc1, Npy2r, Prss56, Ogfrl1, Cdh9, Ccbe1, Nfkbiz, Cdc42se2, Crtc1, Far2, Slc50a1, Atl3,
Lemd2, Top1, Fam110b, Amotl1, Sptlc2, Lef1, Slc39a6, Opn3, Nsun7, Sh3gl1, Cpa3, Cyp7b1, Epha3, Tanc1, Lmo7, Palld, Tmem61, Dcc, Clasp2, Zcchc7, Hnrnpc, Tprg1, Pkdrej, Nup37, Atf1,
Ikzf4

Down-regulated or lower (300):
Xkr6, Ankfn1, Pigz, Hes7, Iqcf1, Efhd1, Pilrb1, Sytl5, Sh2d1b1, Pilra, Chodl, Brca1, Tpbg, Fastkd5, Col5a2, Ulk3, Scg2, Ghr, Gtf2a2, Klkb1, Aldh9a1, Hesx1, Drc2, Edem1, Cdc6,
Itga10, Samd11, Apoc2, Tnfsf18, Slc19a2, Vill, Dach2, Ecel1, Tfpi, Ppl, Dio1, Galr1, Bpi, Mthfd2, Cd4, ZNF395, Plk3, Pcdh11x, Slc39a14, Lmo2, Bcl6, Nodal, ZNF804B, Gipc2, LGALS9B,
Ttll9, Ccne2, Prokr2, Macrod1, Yars2, Kcnmb1, FAM205A, Masp2, Insl5, Dnlz, Psmg2, Utrn, Catsper3, Otx1, Rubcnl, Ccrl2, Htr1b, Mrpl12, Col2a1, Arnt2, Gpc5, Kcnt1, Lsm12, Cmtm7, Garin5a,
Birc5, Gpr139, Cdk2ap1, Abcc12, DYNLT1, Cldn4, Glra2, C10ORF62, Mrpl19, Gucy1a1, Zmpste24, Pdcl2, Tmem79, Adam33, Sdc2, Kcnh7, Kcnc4, OR5J2, Xirp2, Insl6, Usp50, Lcmt2, Aldh1l2, Sh2b2, Slc35b2,
Sv2c, Gch1, Cpne3, Sorcs1, A4galt, Mospd1, Pld2, Ttc16, Tac2, Th, Ccdc83, Hck, Galntl6, Klhl1, Peg10, Dmtf1, Negr1, Adgrl2, Fbxl4, Ppid, Slc7a5, Fcrl5, Pms1, Avpr1a, Spaca3,
Mvk, Pkd2l2, Lrriq4, Grm8, Crh, Thtpa, Hrh1, Isg15, Cdh18, Hoxa4, Radil, Deptor, Med18, Itga2b, Cxcl3, Pdgfd, ZNF449, Pcdh18, Rabif, Bex3, Tmtc4, Lrrc27, Smad5, Mlana, Bmp10,
Gabra3, Ctss, Scpep1, Abhd11, Adora3, Ebf2, Vwa1, Dlk1, Drc3, Ceacam19, Rnase10, Nts, Tmigd1, Whrn, Fosl1, Cnr2, Prss50, Foxa2, Tcerg1l, Tshz2, Depdc7, Acap1, Oat, Cmtm4, Ndufb4,
Pmepa1, Zfp879, Golga4, Rhoq, Etv4, LOC101929469, Gpx5, Mettl14, Cdk18, Cd300ld, Penk, Tgm6, Pkd1l1, Clec5a, Agbl2, Pla2g4a, Camsap3, Cdc50b, Elf3, Hebp2, Vat1l, Olfm2, Nynrin, Pla2g10, Irf8,
Gabrg1, Cul4b, MGC50722, Pdzd7, Hspa13, Cdkn1a, Chaf1b, Tulp4, Cntn5, Styxl1, Tmem207, S100a10, Ppp2r2b, Grp, Leo1, Txndc17, Sema3a, Scamp3, Gkap1, Chsy3, Myo10, Dmbx1, Angptl3, Wdpcp, Rfc3,
Sh2d1a, Acsm4, Htr2b, SULT1C3, Tlr9, Grb10, Nme5, Igsf10, Polr2m, Pth1r, Lsm10, Gtse1, Atg7, Vamp5, Adamts16, Fgl1, Kctd8, Gdf3, Pla2g1b, Sox5, Slc25a15, Gpr85, Mest, Msto1, Gpr55,
Akr1b10, Ddit4l, Pudp, Gabrq, Klhl14, Emp3, Cblc, Tube1, Adcyap1, Ubr7, Cd300lg, Krcc1, Msl1, Myh7, Rax, Capsl, Klk14, Rgs10, Asb4, Fggy, Hsd17b2, Dach1, Gprc5b, Lmx1b, P2ry14,
Agtrap, Fxyd6, Brd8, Adcy7, Ptcra, Tacr3, Minar1, Ankrd34b, Brca2, Serpini1, Asb15, Nudcd2, C17ORF74, Sp7, Itga2, Adam28, Ppp3r2, Etaa1, Cpvl, Blvra, Tnfsf13, Mmp7, Gc, Lsm5, Slc25a24
